# lysozyme activity

Organism: Rattus norvegicus
Source: Gene Ontology annotations
Aspect: molecular function
Evidence codes: IBA biological aspect of ancestor; IDA direct assay; IEA electronic annotation; IMP mutant phenotype; ISO sequence orthology

Catalysis of the hydrolysis of the beta-(1->4) linkages between N-acetylmuramic acid and N-acetyl-D-glucosamine residues in a peptidoglycan.

Genes annotated directly (3):
- Lalba (lactalbumin, alpha): enables, IBA
- Lyg2 (lysozyme G2): enables, IEA; IBA; ISO
- Lyz2 (lysozyme 2): enables, IDA PMID:12965127; IMP PMID:2840982; IEA; IBA; 1 more

Genes annotated directly: enables, IEA; IBA (6):
- Lyzl1 (lysozyme-like 1)
- Spaca5 (sperm acrosome associated 5)
- RGD1306474 (similar to RIKEN cDNA 9530003J23)
- Lyc2 (lysozyme C type 2)
- Lyzl6 (lysozyme-like 6)
- Lyg1 (lysozyme G1)

Shown not to apply (2):
- Lyzl4 (lysozyme-like 4): enables, IDA PMID:22110709
- Spaca3 (sperm acrosome associated 3): enables, ISO

Identifier: GO:0003796
Synonyms: 1,4-N-acetylmuramidase activity; mucopeptide glucohydrolase activity; mucopeptide N-acetylmuramoylhydrolase activity; muramidase activity; N,O-diacetylmuramidase activity
Parent terms: is a hydrolase activity, hydrolyzing O-glycosyl compounds; is a peptidoglycan muralytic activity
